Organism: Homo sapiens
Source: Enrichr library DisGeNET
Set type: genes associated with a disease
Resource: https://www.disgenet.org

Genes (71):
- IFNL3 (interferon lambda 3)
- HNF4G (hepatocyte nuclear factor 4 gamma)
- GPT (glutamic--pyruvic transaminase)
- TYMS (thymidylate synthetase)
- TNFRSF11A (TNF receptor superfamily member 11a)
- SLC22A11 (solute carrier family 22 member 11)
- UMOD (uromodulin)
- ZPBP2 (zona pellucida binding protein 2)
- APOE (apolipoprotein E)
- SLC22A2 (solute carrier family 22 member 2)
- PRPSAP1 (phosphoribosyl pyrophosphate synthetase associated protein 1)
- ALDH16A1 (aldehyde dehydrogenase 16 family member A1)
- FABP2 (fatty acid binding protein 2)
- JAK2 (Janus kinase 2)
- EIF2AK3 (eukaryotic translation initiation factor 2 alpha kinase 3)
- SAA1 (serum amyloid A1)
- ABCG2 (ATP binding cassette subfamily G member 2 (JR blood group))
- SLC2A6 (solute carrier family 2 member 6)
- CLDN16 (claudin 16)
- PPP1R3A (protein phosphatase 1 regulatory subunit 3A)
- HLA-B (major histocompatibility complex, class I, B)
- THBD (thrombomodulin)
- ADIPOQ (adiponectin, C1Q and collagen domain containing)
- PLA2G7 (phospholipase A2 group VII)
- GJA4 (gap junction protein alpha 4)
- SLC22A12 (solute carrier family 22 member 12)
- PON1 (paraoxonase 1)
- TNF (tumor necrosis factor)
- PFKM (phosphofructokinase, muscle)
- ALDOB (aldolase, fructose-bisphosphate B)
- MAOA (monoamine oxidase A)
- PRPS1 (phosphoribosyl pyrophosphate synthetase 1)
- SLC22A8 (solute carrier family 22 member 8)
- ADH1B (alcohol dehydrogenase 1B (class I), beta polypeptide)
- SH2B1 (SH2B adaptor protein 1)
- ALMS1 (ALMS1 centrosome and basal body associated protein)
- REN (renin)
- COL1A1 (collagen type I alpha 1 chain)
- ADRB3 (adrenoceptor beta 3)
- MTHFR (methylenetetrahydrofolate reductase)
- SLC5A8 (solute carrier family 5 member 8)
- SARS2 (seryl-tRNA synthetase 2, mitochondrial)
- STAT3 (signal transducer and activator of transcription 3)
- PRKG2 (protein kinase cGMP-dependent 2)
- ALDH2 (aldehyde dehydrogenase 2 family member)
- HFE (homeostatic iron regulator)
- RAPGEF5 (Rap guanine nucleotide exchange factor 5)
- CYBA (cytochrome b-245 alpha chain)
- MUC1 (mucin 1, cell surface associated)
- OIT3 (oncoprotein induced transcript 3)
- MMP3 (matrix metallopeptidase 3)
- MIR146A (microRNA 146a)
- GPATCH8 (G-patch domain containing 8)
- GCKR (glucokinase regulator)
- PPARG (peroxisome proliferator activated receptor gamma)
- APOC3 (apolipoprotein C3)
- TNFRSF11B (TNF receptor superfamily member 11b)
- CDC42BPG (CDC42 binding protein kinase gamma)
- HPRT1 (hypoxanthine phosphoribosyltransferase 1)
- KLF2 (KLF transcription factor 2)
- PRPSAP2 (phosphoribosyl pyrophosphate synthetase associated protein 2)
- MYC (MYC proto-oncogene, bHLH transcription factor)
- P2RX7 (purinergic receptor P2X 7)
- APOA1 (apolipoprotein A1)
- IL6 (interleukin 6)
- UOX (urate oxidase (pseudogene))
- XDH (xanthine dehydrogenase)
- G6PC1 (glucose-6-phosphatase catalytic subunit 1)
- HNF1B (HNF1 homeobox B)
- VEGFA (vascular endothelial growth factor A)
- SLC2A9 (solute carrier family 2 member 9)

Gene set: Hyperuricemia
